Set: multibacillary
Species: Homo sapiens
Database: Harmonizome dataset GeneRIF Biological Term Annotations
Set type: biological term
Association: gene-biological term associations from literature-supported statements describing functions of genes
Measurement: association by literature curation

Genes (11):
APOH MICA SLC11A1 NEBL HLA-DRB1 TNF MRC1 HLA-DQB1 CUBN LTA4H IFNG
